# Beare-Stevenson cutis gyrata syndrome

Organism: Rattus norvegicus
Source: Alliance of Genome Resources disease annotations
Evidence codes: IEA electronic annotation

A syndrome that is characterized by cutis gyrata, acanthosis nigricans and craniosynostosis, has material basis in heterozygous mutation in the FGFR2 gene on chromosome 10q26.

Associated genes (1):
- Fgfr2 (fibroblast growth factor receptor 2): implicated via orthology, IEA based on FGFR2 (Hsa), Fgfr2 (Mmu)

Identifier: DOID:0050660
Synonyms: Beare-Stevenson syndrome; BSTVS; cutis gyrata syndrome of Beare and Stevenson; cutis gyrata syndrome of Beare-Stevenson
Parent terms: is a autosomal dominant disease; is a syndrome; is a craniosynostosis; is a scalp dermatosis; is a acanthosis nigricans; is a Skin Abnormalities
